Organism: Mus musculus
Source: Enrichr library MGI Mammalian Phenotype Level 4 2024
Set type: genes associated with a phenotype
Resource: http://www.informatics.jax.org/

Genes (26):
- Cd59a (CD59a antigen)
- Csnk1g2 (casein kinase 1, gamma 2)
- Cyp17a1 (cytochrome P450, family 17, subfamily a, polypeptide 1)
- Ezhip (EZH inhibitory protein)
- Fanca (Fanconi anemia, complementation group A)
- Foxo3 (forkhead box O3)
- Fshr (follicle stimulating hormone receptor)
- Fst (follistatin)
- Il33 (interleukin 33)
- Kitl (kit ligand)
- Magel2 (MAGE family member L2)
- Nfe2l2 (nuclear factor, erythroid derived 2, like 2)
- Nhlh2 (nescient helix loop helix 2)
- Nos3 (nitric oxide synthase 3, endothelial cell)
- Nxf2 (nuclear RNA export factor 2)
- Pcsk6 (proprotein convertase subtilisin/kexin type 6)
- Per1 (period circadian clock 1)
- Per2 (period circadian clock 2)
- Pfdn5 (prefoldin 5)
- Sftpc (surfactant associated protein C)
- Spo11 (SPO11 initiator of meiotic double stranded breaks)
- Sycp2l (synaptonemal complex protein 2-like)
- Taf4b (TATA-box binding protein associated factor 4b)
- Top3b (topoisomerase (DNA) III beta)
- Vrk1 (vaccinia related kinase 1)
- Zfp296 (zinc finger protein 296)

Set: Early Reproductive Senescence MP:0008995
